cytisine
Homo sapiens, Probes & Drugs

Targets (20):
- CHRNA1 (cholinergic receptor nicotinic alpha 1 subunit): biochemical pActivity 6.6; cellular pActivity 7.28
- CHRNA10 (cholinergic receptor nicotinic alpha 10 subunit): biochemical pActivity 8.6; cellular pActivity 5.0
- CHRNA2 (cholinergic receptor nicotinic alpha 2 subunit): biochemical pActivity 8.6; cellular pActivity 5.0
- CHRNA3 (cholinergic receptor nicotinic alpha 3 subunit): biochemical pActivity 8.6; cellular pActivity 5.0
- CHRNA4 (cholinergic receptor nicotinic alpha 4 subunit): biochemical pActivity 8.6; cellular pActivity 5.0
- CHRNA5 (cholinergic receptor nicotinic alpha 5 subunit): biochemical pActivity 8.6; cellular pActivity 5.0
- CHRNA6 (cholinergic receptor nicotinic alpha 6 subunit): biochemical pActivity 8.6; cellular pActivity 5.0
- CHRNA7 (cholinergic receptor nicotinic alpha 7 subunit): agonist; biochemical pActivity 5.23; cellular pActivity 5.38
- CHRNA9 (cholinergic receptor nicotinic alpha 9 subunit): biochemical pActivity 8.6; cellular pActivity 5.0
- CHRNB1 (cholinergic receptor nicotinic beta 1 subunit): biochemical pActivity 6.6; cellular pActivity 7.28
- CHRNB2 (cholinergic receptor nicotinic beta 2 subunit): biochemical pActivity 8.6; cellular pActivity 5.0
- CHRNB3 (cholinergic receptor nicotinic beta 3 subunit): biochemical pActivity 8.6; cellular pActivity 5.0
- CHRNB4 (cholinergic receptor nicotinic beta 4 subunit): biochemical pActivity 8.6; cellular pActivity 5.0
- CHRND (cholinergic receptor nicotinic delta subunit): biochemical pActivity 4.0
- CHRNG (cholinergic receptor nicotinic gamma subunit): biochemical pActivity 6.6; cellular pActivity 7.28
- CYP1A2 (cytochrome P450 family 1 subfamily A member 2): biochemical pActivity 4.5
- CYP3A4 (cytochrome P450 family 3 subfamily A member 4): biochemical pActivity 4.5
- LMNA (lamin A/C): biochemical pActivity 7.2
- MAPT (microtubule associated protein tau): biochemical pActivity 4.35
- NACHRALPHA5: biochemical pActivity 5.91
